Organism: Homo sapiens
Source: Enrichr library BioPlex 2017
Set type: proteins that physically interact with the named protein or belong to its complex
Resource: http://bioplex.hms.harvard.edu/

Genes (23):
- L2HGDH (L-2-hydroxyglutarate dehydrogenase)
- TCTN3 (tectonic family member 3)
- PI4KA (phosphatidylinositol 4-kinase alpha)
- MPI (mannose phosphate isomerase)
- DPPA4 (developmental pluripotency associated 4)
- TBC1D22B (TBC1 domain family member 22B)
- SLCO6A1 (solute carrier organic anion transporter family member 6A1)
- B3GALNT1 (beta-1,3-N-acetylgalactosaminyltransferase 1 (Globoside blood group))
- NPPA (natriuretic peptide A)
- AIRE (autoimmune regulator)
- NONO (non-POU domain containing octamer binding)
- FCRL5 (Fc receptor like 5)
- PDE4DIP (phosphodiesterase 4D interacting protein)
- DNAAF19 (dynein axonemal assembly factor 19)
- DDX19B (DEAD-box helicase 19B)
- ZSCAN12 (zinc finger and SCAN domain containing 12)
- CCDC51 (coiled-coil domain containing 51)
- FTH1 (ferritin heavy chain 1)
- GMCL1 (germ cell-less 1, spermatogenesis associated)
- CFAP298 (cilia and flagella associated protein 298)
- ZIC1 (Zic family zinc finger 1)
- GPANK1 (G-patch domain and ankyrin repeats 1)
- CDK15 (cyclin dependent kinase 15)

Gene set: TGM1
